microRNA set: chrX 76301763 76334368
Species: Rattus norvegicus
Database: miEAA, miRBase Cluster precursor

microRNAs (2):
rno-mir-325, rno-mir-384
